GO term: translation regulator activity
Species: Macaca mulatta
Database: Gene Ontology annotations
Description: Any molecular function involved in the regulation of initiation, activation, perpetuation, repression or termination of polypeptide synthesis at the ribosome.
Identifier: GO:0045182
Parent terms: is a molecular_function
Child terms with annotated genes: translation activator activity (9); translation repressor activity (25)
Aspect: molecular function
Evidence codes: IBA biological aspect of ancestor; IEA electronic annotation; ISS sequence or structural similarity

Genes annotated directly (1):
- PRRC2A (proline rich coiled-coil 2A): enables, IEA; ISS

Genes annotated directly: enables, IEA (12):
AIRE, CPEB1, CPEB2, CPEB3, CPEB4, HHEX, IGF2BP1, IGF2BP2, NEURL1, PRRC2B, PRRC2C, RACK1

Genes annotated directly: enables, IBA (5):
CNBP FMR1 FXR1 FXR2 ZCCHC13

Further genes annotated to more specific terms (29):
- C8H8orf88 (chromosome 8 C8orf88 homolog)
- ZNF540 (zinc finger protein 540)
- TRIM71 (tripartite motif containing 71)
- A0A5F7ZVA9
- A0A1D5RGM0
- RPS27L (ribosomal protein S27 like)
- LARP1 (La ribonucleoprotein 1, translational regulator)
- ZFP36L1 (ZFP36 ring finger protein like 1)
- A0A1D5Q2R6
- IFRD2 (interferon related developmental regulator 2)
- EIF4EBP1 (eukaryotic translation initiation factor 4E binding protein 1)
- BOLL (boule homolog, RNA binding protein)
- PAIP2B (poly(A) binding protein interacting protein 2B)
- GIGYF2 (GRB10 interacting GYF protein 2)
- ACO1 (aconitase 1)
- SAMD4B (sterile alpha motif domain containing 4B)
- DHX29 (DExH-box helicase 29)
- SAMD4A (sterile alpha motif domain containing 4A)
- PAIP1 (poly(A) binding protein interacting protein 1)
- DAZL (deleted in azoospermia like)
- IREB2 (iron responsive element binding protein 2)
- PAIP2 (poly(A) binding protein interacting protein 2)
- ZFP36L2 (ZFP36 ring finger protein like 2)
- SERBP1 (SERPINE1 mRNA binding protein 1)
- EIF4EBP2 (eukaryotic translation initiation factor 4E binding protein 2)
- TYMS (thymidylate synthetase)
- LOC100271729 (uncharacterized LOC100271729)
- SHMT1 (serine hydroxymethyltransferase 1)
- ZFP36 (ZFP36 ring finger protein)
